Organism: Homo sapiens
Source: Enrichr library Rummagene signatures
Set type: gene sets mined from supplementary tables of open-access papers
Resource: https://rummagene.com/

Labelled up (11):
ATF3, BHLHE40, CSRNP1, DUSP1, EGR2, PNP, RND1, SLC10A6, TCIM, THBS1, TSC22D1

Set: PMC8247203-12894 2021 856 MOESM1 ESM.docx-1-Up-regulated Genes Good Prognosis HR 1 Quadratic Down Genes 7
Study: PMC8247203
